# glutaric aciduria

Organism: Homo sapiens
Source: Harmonizome dataset HPO Gene-Disease Associations
Set type: phenotype
Association: gene-phenotype associations by mapping disease genes to disease phenotypes
Measurement: association by data aggregation

An increased concentration of glutaric acid in the urine. (Human Phenotype Ontology, HP_0003150)

Genes (7):
- D2HGDH (D-2-hydroxyglutarate dehydrogenase)
- DNAJC19 (DnaJ heat shock protein family (Hsp40) member C19)
- ETFA (electron transfer flavoprotein subunit alpha)
- ETFB (electron transfer flavoprotein subunit beta)
- ETFDH (electron transfer flavoprotein dehydrogenase)
- GCDH (glutaryl-CoA dehydrogenase)
- HMGCL (3-hydroxy-3-methylglutaryl-CoA lyase)

Link: http://compbio.charite.de/hpoweb/showterm?id=HP:0003150
